Organism: Homo sapiens
Source: Harmonizome dataset GO Biological Process Annotations 2023
Set type: biological process
Association: gene-biological process associations from curated gene annotations
Measurement: association by literature curation

Genes (86):
- AAAS (aladin WD repeat nucleoporin)
- ABRAXAS1 (abraxas 1, BRCA1 A complex subunit)
- ABRAXAS2 (abraxas 2, BRISC complex subunit)
- ARHGEF10 (Rho guanine nucleotide exchange factor 10)
- AURKA (aurora kinase A)
- AURKB (aurora kinase B)
- AURKC (aurora kinase C)
- BCCIP (BRCA2 and CDKN1A interacting protein)
- BIRC5 (baculoviral IAP repeat containing 5)
- CCDC61 (coiled-coil domain containing 61)
- CCNB1 (cyclin B1)
- CDCA8 (cell division cycle associated 8)
- CENPE (centromere protein E)
- CENPH (centromere protein H)
- CEP126 (centrosomal protein 126)
- CEP192 (centrosomal protein 192)
- CHEK2 (checkpoint kinase 2)
- CKAP5 (cytoskeleton associated protein 5)
- CLASP1 (cytoplasmic linker associated protein 1)
- CLASP2 (cytoplasmic linker associated protein 2)
- DCTN2 (dynactin subunit 2)
- DCTN6 (dynactin subunit 6)
- DLGAP5 (DLG associated protein 5)
- DYNC1H1 (dynein cytoplasmic 1 heavy chain 1)
- EFHC1 (EF-hand domain containing 1)
- EML1 (EMAP like 1)
- FAM110A (family with sequence similarity 110 member A)
- FLNA (filamin A)
- GOLGA2 (golgin A2)
- GPSM2 (G protein signaling modulator 2)
- INCENP (inner centromere protein)
- INTS13 (integrator complex subunit 13)
- KIF11 (kinesin family member 11)
- KIF23 (kinesin family member 23)
- KIF2A (kinesin family member 2A)
- KIF3B (kinesin family member 3B)
- KIF4A (kinesin family member 4A)
- KIF4B (kinesin family member 4B)
- KIFC1 (kinesin family member C1)
- KIFC2 (kinesin family member C2)
- KPNB1 (karyopherin subunit beta 1)
- LSM14A (LSM14A mRNA processing body assembly factor)
- MAP1S (microtubule associated protein 1S)
- MAP4 (microtubule associated protein 4)
- MAP9 (microtubule associated protein 9)
- MECP2 (methyl-CpG binding protein 2)
- MISP (mitotic spindle positioning)
- MZT1 (mitotic spindle organizing protein 1)
- NDC80 (NDC80 kinetochore complex component)
- NEK6 (NIMA related kinase 6)
- NUDC (nuclear distribution C, dynein complex regulator)
- NUF2 (NUF2 component of NDC80 kinetochore complex)
- OFD1 (OFD1 centriole and centriolar satellite protein)
- PCNT (pericentrin)
- PIBF1 (progesterone immunomodulatory binding factor 1)
- PLK1 (polo like kinase 1)
- PLK2 (polo like kinase 2)
- PLK3 (polo like kinase 3)
- PRC1 (protein regulator of cytokinesis 1)
- PTPA (protein phosphatase 2 phosphatase activator)
- RAB11A (RAB11A, member RAS oncogene family)
- RAN (RAN, member RAS oncogene family)
- RCC1 (regulator of chromosome condensation 1)
- RHOA (ras homolog family member A)
- RMDN1 (regulator of microtubule dynamics 1)
- SBDS (SBDS ribosome maturation factor)
- SMC1A (structural maintenance of chromosomes 1A)
- SMC3 (structural maintenance of chromosomes 3)
- SPAST (spastin)
- SPC25 (SPC25 component of NDC80 kinetochore complex)
- SPICE1 (spindle and centriole associated protein 1)
- STAG1 (STAG1 cohesin complex component)
- STAG2 (STAG2 cohesin complex component)
- STIL (STIL centriolar assembly protein)
- STMN1 (stathmin 1)
- SUN2 (Sad1 and UNC84 domain containing 2)
- TBCE (tubulin folding cofactor E)
- TNKS (tankyrase)
- TPX2 (TPX2 microtubule nucleation factor)
- TTK (TTK protein kinase)
- TUBG1 (tubulin gamma 1)
- TUBG2 (tubulin gamma 2)
- VCP (valosin containing protein)
- WDR62 (WD repeat domain 62)
- WRAP73 (WD repeat containing, antisense to TP73)
- ZNF207 (zinc finger protein 207)

Set: mitotic spindle organization
A process that is carried out at the cellular level which results in the assembly, arrangement of constituent parts, or disassembly of the microtubule spindle during a mitotic cell cycle. (Gene Ontology, GO_0007052)
Link: http://amigo.geneontology.org/amigo/term/GO_0007052
